# xrcc1

Organism: Homo sapiens
Source: Harmonizome dataset GeneRIF Biological Term Annotations
Set type: biological term
Association: gene-biological term associations from literature-supported statements describing functions of genes
Measurement: association by literature curation

X-ray repair complementing defective repair in Chinese hamster cells 1. The protein encoded by this gene is involved in the efficient repair of DNA single-strand breaks formed by exposure to ionizing radiation and alkylating agents. This protein interacts with DNA ligase III, polymerase beta and poly (ADP-ribose) polymerase to participate in the base excision repair pathway. It may play a role in DNA processing during meiogenesis and recombination in germ cells. A rare microsatellite polymorphism in this gene is associated with cancer in patients of varying radiosensitivity. [provided by RefSeq, Jul 2008] (NCBI Entrez Gene Database, 7515)

Genes (75):
ABCB1, AGTR1, AKT1, APEX1, APLF, APTX, ARL6IP5, ATM, ATR, BLMH, BRCA1, BRCA2, CCND1, CDK6, CDKN1A, CHEK2, CSNK2A1, CYP1A1, CYP2E1, DRD1, DRD2, E2F1, ECT2, EGF, EGFR,
EPHX1, ERCC1, ERCC2, ERCC4, ERCC5, FAS, FASLG, GGH, GLI1, GSTA1, GSTM1, GSTO2, GSTP1, GSTT1, JUN, KCNQ2, LIG3, MAPK1, MAPK3, MGMT, MLH1, MSH2, MTHFR, MUTYH, NAT1,
NAT2, NBN, NQO1, OGG1, PARP1, PCNA, PIK3CG, PNKP, POLB, RAD51, RAPGEF3, REV1, SOD2, STUB1, SULT1A1, TGFB1, TP53, TYMS, UNG, XPA, XPC, XRCC1, XRCC2, XRCC3, XRCC4
